Organism: Sus scrofa
Source: Gene Ontology annotations
Aspect: molecular function
Evidence codes: IBA biological aspect of ancestor; IDA direct assay; IEA electronic annotation; ISS sequence or structural similarity

Genes annotated directly (9):
- ACO1 (aconitase 1): enables, IBA; IEA
- ACO2 (aconitase 2): enables, IEA; IBA
- ETFDH (electron transfer flavoprotein dehydrogenase): enables, IDA PMID:18037314
- IREB2 (iron responsive element binding protein 2): enables, IBA
- ISCA2 (iron-sulfur cluster assembly 2): enables, IBA
- NFU1 (NFU1 iron-sulfur cluster scaffold): enables, IBA; IEA
- RSAD1 (radical S-adenosyl methionine domain containing 1): enables, IEA; IBA
- RSAD2 (radical S-adenosyl methionine domain containing 2): enables, IBA; IEA; ISS
- SDHB: enables, IDA PMID:15989954

Genes annotated directly: enables, IEA (17):
- CDK5RAP1 (CDK5 regulatory subunit associated protein 1)
- CDKAL1 (CDK5 regulatory subunit associated protein 1 like 1)
- NDUFS8 (NADH:ubiquinone oxidoreductase core subunit S8)
- CALN1 (calneuron 1)
- RTEL1 (regulator of telomere elongation helicase 1)
- NDUFV1 (NADH:ubiquinone oxidoreductase core subunit V1)
- METTL17 (methyltransferase like 17)
- PRIM2 (DNA primase subunit 2)
- MOCS1 (molybdenum cofactor synthesis 1)
- ELP3 (elongator acetyltransferase complex subunit 3)
- DNA2 (DNA replication helicase/nuclease 2)
- MUTYH (mutY DNA glycosylase)
- NUBP1 (NUBP iron-sulfur cluster assembly factor 1, cytosolic)
- EXO5 (exonuclease 5)
- NTHL1 (nth like DNA glycosylase 1)
- POLR3F (RNA polymerase III subunit F)
- LIAS (lipoic acid synthetase)

GO term: 4 iron, 4 sulfur cluster binding
Binding to a 4 iron, 4 sulfur (4Fe-4S) cluster; this cluster consists of four iron atoms, with the inorganic sulfur atoms found between the irons and acting as bridging ligands.
Identifier: GO:0051539
Synonyms: 4 Fe 4 S cluster binding; 4 iron, 4 sulphur cluster binding; 4Fe-4S cluster binding; iron-sulfur cluster 4Fe-4S binding; iron-sulphur cluster 4Fe-4S binding; tetrairon tetrasulfide cluster binding
Parent terms: is a iron-sulfur cluster binding
